# Refsum Disease

Organism: Homo sapiens
Source: Harmonizome dataset DisGeNET Gene-Disease Associations
Set type: disease
Association: gene-disease associations curated from genetic association studies
Measurement: genetic association by data aggregation from genome-wide association and other genetic association studies

OMIM mapping confirmed by DO. [SN]. (Human Disease Ontology, DOID_10582)

Genes (9):
PHYHIP, ALB, SCP2, TTR, PHYH, S100A7, CAT, HSD17B4, PEX7

Link: https://www.disgenet.org/browser/0/1/0/C1720802
